Organism: Homo sapiens
Source: Blood transcription modules (Li and others, 2014)

Genes (24):
- IL10RA (interleukin 10 receptor subunit alpha)
- CD53 (CD53 molecule)
- HLA-DMA (major histocompatibility complex, class II, DM alpha)
- ITGAM (integrin subunit alpha M)
- HCLS1 (hematopoietic cell-specific Lyn substrate 1)
- ITGAL (integrin subunit alpha L)
- HLA-DRB1 /// HLA-DRB4
- AIF1 (allograft inflammatory factor 1)
- ITGB2 (integrin subunit beta 2)
- IRF8 (interferon regulatory factor 8)
- GIMAP6 (GTPase, IMAP family member 6)
- HLA-DRA (major histocompatibility complex, class II, DR alpha)
- ITGA4 (integrin subunit alpha 4)
- FGL2 (fibrinogen like 2)
- PTPRC (protein tyrosine phosphatase receptor type C)
- HLA-DRB1 /// HLA-DRB3 /// HLA-DRB4
- SELL (selectin L)
- EVI2B (ecotropic viral integration site 2B)
- HLA-DRB1 (major histocompatibility complex, class II, DR beta 1)
- HLA-DRB1 /// HLA-DRB4 /// HLA-DRB5
- SLA (Src like adaptor)
- FYB1 (FYN binding protein 1)
- HLA-DPB1 (major histocompatibility complex, class II, DP beta 1)
- PLEK (pleckstrin)

Module: enriched in antigen presentation (II) (M95.0)
